Organism: Homo sapiens
Source: Enrichr library BioPlex 2017
Set type: proteins that physically interact with the named protein or belong to its complex
Resource: http://bioplex.hms.harvard.edu/

Genes (22):
PPP2R2D, CASQ2, VSIG8, H3-3B, PPP2R1B, LYPLA2, DSG4, PREP, ARL8B, DUSP14, IER2, HEPHL1, RGN, PADI3, H3-7, PKP3, WDR83, PPP2CA, SELENBP1, LRRC15, CALHM4, LYG2

Set: SGOL2
